OMIM Gene-Disease Associations
Organism: Homo sapiens
Source: Harmonizome
Disease- or phenotype-causing gene mutations for heritable human diseases or phenotypes curated from biomedical publications

## goiter, multinodular 1, with or without sertoli-leydig cell tumors
Genes: DICER1

## arthrogryposis multiplex congenita, neurogenic
Genes: ERGIC1

## spastic paraplegia 10, autosomal dominant
Genes: KIF5A

## {endometriosis, susceptibility to, 1}
Genes: ENDO1

## {venous thromboembolism, susceptibility to}
Genes: HABP2

## cerebral amyloid angiopathy
An amyloidosis where amyloid protein progressively deposits in cerebral blood vessel walls with subsequent degenerative vascular changes that usually result in spontaneous cerebral hemorrhage, ischemic lesions and progressive dementia. (Human Disease Ontology, DOID_9246)
Genes: CST3

## pontocerebellar hypoplasia type 2a
NT MGI. (Human Disease Ontology, DOID_0060267)
Genes: TSEN54

## door syndrome
DOORS syndrome (also known as DOOR syndrome) is a multiple congenital anomalies-intellectual disability syndrome characterized by sensorineural hearing loss (deafness), onychodystrophy, osteodystrophy, mild to profound intellectual disability, and seizures. (Orphanet Rare Disease Ontology, Orphanet_79500)
Genes: TBC1D24

## amelogenesis imperfecta, type iii
Genes: SACK1H

## deafness, autosomal dominant 47
Genes: DFNA47

## {melanoma, uveal, susceptibility to, 2}
Genes: BAP1

## amyotrophic lateral sclerosis 12
A type of ALS caused_by mutation located_in OPTN gene located_in chromosome 10. (Human Disease Ontology, DOID_0060203)
Genes: OPTN

## warburg micro syndrome 3
Genes: RAB18

## ectodermal dysplasia 3, witkop type
Genes: MSX1

## cerebral arteriopathy with subcortical infarcts and leukoencephalopathy
Genes: NOTCH3

## hystrix-like ichthyosis with deafness
Genes: GJB2

## mental retardation, autosomal recessive 35
Genes: MRT35

## myopia 20, autosomal dominant
Genes: MYP20

## osteolysis, familial expansile
Genes: TNFRSF11A

## {carotid stenosis, susceptibility to}
Genes: HABP2

## hereditary motor and sensory neuropathy, proximal type
Genes: TFG

## charcot-marie-tooth disease, type 4f
Charcot-Marie-Tooth disease, type 4F (CMT4F) is a demyelinating CMT peripheral sensorimotor polyneuropathy. (Orphanet Rare Disease Ontology, Orphanet_99952)
Genes: PRX

## hypogonadotropic hypogonadism 7 without anosmia
Genes: GNRHR

## ?mitochondrial complex iii deficiency, nuclear type 8
Genes: LYRM7

## sickle cell anemia
OMIM mapping confirmed by DO. [LS]. (Human Disease Ontology, DOID_10923)
Genes: HBB

## myopia-1
Genes: MYP1

## frontonasal dysplasia 1
Genes: ALX3

## lymphoma, non-hodgkin
Genes: PRF1

## congenital disorder of glycosylation, type iq
Genes: SRD5A3

## ?deafness, autosomal recessive 88
Genes: ELMOD3

